microRNA set: Atg16l1
Species: Mus musculus
Database: miEAA, miRTarBase mature

microRNAs (6):
mmu-miR-3059-5p, mmu-miR-223-3p, mmu-miR-26a-5p, mmu-miR-342-3p, mmu-miR-377-3p, mmu-miR-20a-5p
